# positive regulation of translational elongation

Organism: Sus scrofa
Source: Gene Ontology annotations
Aspect: biological process
Evidence codes: IEA electronic annotation

Any process that activates or increases the frequency, rate or extent of translational elongation.

Genes annotated directly (2):
- EIF5A2 (eukaryotic translation initiation factor 5A2): involved in, IEA
- USP16 (ubiquitin specific peptidase 16): involved in, IEA

Identifier: GO:0045901
Synonyms: up regulation of translational elongation; up-regulation of translational elongation; upregulation of translational elongation
Parent terms: is a regulation of translational elongation; is a positive regulation of translation
Regulates: positively regulates translational elongation
